microRNA family: miR-96-5p/1271-5p (seed UUGGCAC)
Species: Homo sapiens
Database: TargetScanHuman 8.0
Description: Members: hsa-miR-1271-5p CUUGGCACCUAGCAAGCACUCA; hsa-miR-96-5p UUUGGCACUAGCACAUUUUUGCU
Method: default predictions from seed matches in 3' UTRs; a lower score predicts stronger repression

Cumulative weighted context++ score -0.4 or lower (193):
TMEM169 SH3BP5 NOVA2 TTYH3 RGS2 DLAT TRIB3 BRPF3 SYNE2 SPIN1 DAB1 TSKU SPRY3 LRRC4 RAPGEF4 LDB2 WHR1 ADGRA2 KCTD2 SH3KBP1 MSN CTDSP1 INSIG2 CDC42BPG ADK
ARL4D GPR135 PRKCE ACTRT3 KLHL7 CACNB4 JMJD1C CYRIB TLL1 ETV3 FOXF2 OVOL1 GDNF GINM1 TCF7L2 SLC9A2 MBLAC2 COA4 MAP2K3 HBEGF TMEM170B WDR82 ONECUT3 SLC10A3 RP11-181C3.1
CD164 PHF20L1 PRKAR1A JAZF1 RWDD4 GNAQ CELF2 CTTN TPT1 UBE2G1 E2F5 CDH20 PRRT3 SGMS2 UCK2 COL25A1 ZHX1 SLC25A42 DERL2 RGS17 FOXO1 SLC61A1 RAB27A PET117 MYRIP
SLC26A4 OXSR1 ARHGAP6 GAD2 TUT4 SLC18A3 CRKL PLAGL1 TMEM198 PTP4A1 HSPA2 RALB NOVA1 ASPN SPAST UNC13C RASSF8 AK3 RUNDC3B SLC16A9 DDIT3 PLPPR4 MTOR PTGER3 MORF4L2
STK17A TBL1X EOMES ST6GALNAC3 ZBTB41 AVIL ZNF704 KLHL8 WIPI2 ZFAND5 NHLH2 ADGRB3 NEXMIF EIF4EBP2 SLC24A4 NEUROD4 TBR1 DDAH1 CMTM7 LPP HOMER1 RNF183 GAP43 ANKRD27 PAX5
CTSB HAS2 FOXQ1 JMJD6 SLC35A1 B4GALNT1 CEP170B SLC39A1 REV1 FHL1 SLC25A1 HTRA4 GRIA1 PPP3R1 CHST1 RARG ATXN3 EBF3 GNE RITA1 UMAD1 MITF SNX30 GXYLT1 SIN3B
SLC1A1 FAM216A UPRT ITPR1 VAT1 VAT1L GRHL2 PROK2 LRRC7 NTN4 SERINC5 STMND1 SLC38A4 DENND2C NUS1 DEPDC1 ZHX2 CCNG1 GPC3 RASA1 LRCH2 ADCY6 GCNT1 TWIST1 GNA13
ZFP36L1 C2orf72 SLC6A9 PRIMA1 VAMP3 PPM1F HOOK3 CAMK2N1 ZCCHC3 TPM1 SPTSSB FRS2 FZD3 GRM7 CACNB1 RAB8B RHPN2 NANOS1

Score from -0.4 to -0.2 (417):
ABCA1 ABCA2 AC012215.1 ADD3 ADGRL2 ADRA2C AHR AIFM3 AJAP1 ALK ANKIB1 ANKRD52 ANP32B AP2B1 AP4E1 APPL1 ARHGEF3 ARID5B ARRDC3 ASB6 ASPNAT ATG16L1 ATG9A ATP2B4 ATXN1
B3GALT2 BACH2 BASP1 BCAT2 BCR BHLHE22 BICRAL BRINP2 BRMS1L BSDC1 BTBD3 CABLES1 CACNA1C CACNA2D2 CADM2 CAMK4 CAPNS1 CASP2 CBARP CBFA2T3 CBLN3 CBX2 CBX6 CCDC88C CCDC92
CCNG2 CDH7 CDK18 CDK5R2 CELF6 CENPP CEP83 CEP97 CFL1 CHIC1 CHMP1A CHMP2B CHMP4A CLPTM1L CLVS2 CNNM3 CNOT6L COBL COL13A1 COL4A6 COL9A1 CORO1C COXFA4L2 CPEB1 CPEB4
CPSF7 CREB3L2 CRISPLD1 CSRNP1 CTNND1 DAB2 DCUN1D1 DCUN1D3 DENR DEXI DGCR2 DHCR24 DKFZP761J1410 DLGAP2 DNAAF9 DOCK1 DPY19L3 DSG2 DTL EDEM1 EDNRA EFNA1 EGR3 EIF3J EIF5
ELAPOR1 ELMO1 ELMO2 EPAS1 EPB41L3 EPHA3 ERC2 ERG ERLIN1 EVI5 EVI5L EXT1 EZR FAM167A FAM168A FAM171A1 FAM222B FAM53C FAM78A FAM81A FAM8A1 FBXW11 FCMR FEM1B FGF9
FLJ00388 FLJ20373 FLOT1 FMR1 FN1 FNBP1 FOXK2 FOXO3 FOXO4 FOXP2 FRMPD4 FST FTCDNL1 FXR1 FYN GABRB1 GALNT2 GGA2 GK GLB1L GLE1 GNA11 GNAI3 GNG12 GPC1
GPHN GPM6A GPR22 GPR85 GPRASP2 GPRIN3 GRAMD2A GRB2 GRID2 GRIK4 GRM5 HBP1 HDAC7 HES1 HOXA5 IGDCC3 IGSF11 INA INIP INPP5A IRS1 ITPR2 JPT2 KAT7 KCNJ6
KCNK10 KCNN3 KCTD16 KIAA0513 KIF5B KLF3 KLHDC2 KLHL2 KMT2A KPNA3 KPNB1 KRAS KTN1 LAMC1 LAS1L LCP1 LDLRAD4 LGI1 LHX1 LIPG LMTK3 LNX2 LRIG1 LRIG2 LRP6
LRRC3 MAB21L2 MAGI3 MAK MAL2 MAP2K1 MAP3K2 MAP3K3 MBNL1 MECOM MED1 MED14 MFAP3 MIER2 MIGA1 MOB1B MPP1 MT1E MT1G MT2A MTMR3 MTSS1 MYB MYO16 MYO19
MYO1C NAA50 NAV3 NCALD NCKAP1 NEK7 NETO2 NHLRC3 NLGN2 NPTX1 NPTX2 NSG2 NUDT3 OGDH ONECUT2 OR51E2 OSBPL10 OSBPL2 PAIP1 PAIP2 PAK1 PAQR8 PBX2 PC PCARE
PCDH11Y PCDH17 PCDH8 PCGF5 PDE6C PDE8B PDK1 PDLIM7 PFN1 PGAP4 PGGT1B PHACTR4 PHAF1 PHF21B PHIP PHYHIPL PIK3C2A PMEPA1 PPIL1 PPM1L PPP1R12C PPP1R9B PPP3CA PPP4R2 PPP4R3A
PRDM16 PREPL PRRG1 PRRX1 PTPN4 PTPN9 PTPRG PURA RAB23 RAB35 RAB6B RAB9B RAC1 RALGPS1 RAP2B RBM48 RCC2 RDH10 REEP1 RFTN1 RHOQ RICTOR RIMS4 RLIM RND3
RNF130 RNF152 RNF169 RNF217 RPL36A-HNRNPH2 RPS6KA6 RYK SACK1F SAMD12 SCARB1 SCML4 SCYL3 SEC14L2 SEC62 SELENOI SEZ6L SH3GLB2 SH3PXD2B SHC1 SHC4 SHOX2 SIAH3 SINHCAF SLAIN2 SLC12A5
SLC16A13 SLC22A5 SLC25A16 SLC25A25 SLC25A46 SLC25A51 SLC26A9 SLC29A3 SLC2A8 SLC35A2 SLC35E4 SLC35G1 SLC46A1 SLC6A6 SLC7A2 SLC7A8 SLCO3A1 SMAD7 SNX17 SNX29 SORT1 SPATS2L SPEN SPIN3 SPSB1
SSC4D ST7 STARD7 STC2 STK17B STK35 STX10 SV2C TAF15 TAF4B TARBP1 TBC1D22B TBC1D4 TBX1 TBX15 TBX5 TGFBR1 TM4SF18 TM9SF4 TMEM145 TMEM163 TMEM178B TMEM218 TMEM248 TMEM50B
TMEM86A TMX1 TNFAIP8 TNS3 TPD52 TRABD2B TRIM56 TRIM9 TRPM3 TSC22D3 TSPAN4 TSPAN9 UBE2D4 UNC79 UQCC6 USF3 USP13 USP5 USP6NL VANGL2 VLDLR VSIR WASF2 WNK2 XKR4
YES1 YIPF4 YWHAE YWHAG ZDHHC17 ZEB1 ZFAND4 ZFC3H1 ZFHX4 ZIC2 ZIC3 ZMAT4 ZNF449 ZNF496 ZNF585A ZNF697 ZNRF1

Score weaker than -0.2, or not scored (583):
INTS6, ST3GAL2, VPS53, TMED2, QKI, GJA3, KDM5A, ARID4A, PLXNA3, AREL1, C1orf198, KDM6A, KCNK5, NF1, PIK3CA, AMOTL2, SLC43A2, SLITRK4, PAPPA, AGO4, MYO9A, MISP, AGO1, UNC13B, MEF2D,
NOP9, EEA1, ARID3A, ATG7, CCSER1, KLHDC10, SUSD1, UNKL, HECW2, VCL, SH3BGRL3, DDHD1, PAK2, TRIM71, C1orf210, AEBP2, GABPB2, MAP4K4, NHS, NCAM2, CUL4A, EFNB2, C2orf69, DAAM1, MMAB,
ADAM23, NAGPA, FAM13A, TMEM127, MFHAS1, TP53INP2, RCAN3, RAB2A, CCNJ, RAB3GAP2, SEMA6A, HDAC9, KDELR1, PAFAH1B1, PRKACA, POU6F2, ALDH6A1, ST3GAL3, NPAS3, CCND3, TMBIM6, KCNH5, CPLX3, L1CAM, MAP4K2,
SCN3A, TAPT1, MARCHF3, PTPRQ, TACC1, TAOK1, NUP62CL, LMTK1, CHAMP1, CDC42BPA, PDZD8, SALL4, CCDC88A, GRK6, DOCK9, FOXN3, TPM2, RALGPS2, OTUD6B, ZBTB6, PCMTD1, MTURN, TNRC6A, GATA6, PANK3,
GID4, PTPRN2, SOX5, KCNJ13, ZDHHC5, TTPAL, B3GALT1, MYADM, PLCB4, BCL2L13, HHIP, PAX6, FOXRED2, VPS26B, SCN1A, FRMD5, SIRAL2, DOCK4, F13A1, SSH1, CREBRF, FBXO42, POLH, ZFP36L2, CYGB,
BRWD3, ATOH8, SLC44A2, DR1, IGF2BP1, ADAMTS18, ESYT1, SLC16A7, CLOCK, SETD7, SMCR8, FARP1, RAD23B, NECTIN1, SAP30L, PTAR1, FREM1, IRS4, GFRA1, SNX22, CPSF6, BORCS7, MT1H, ISL1, CDYL2,
GTPBP1, DDI2, PSME4, TP53INP1, RABIF, PHLDB1, NYAP2, S1PR1, MGAT5, PCMT1, FBXO27, CDC42BPB, SLC22A23, ELAVL2, STAG1, H6PD, MAN1A2, NUAK1, CLIC5, ELL, LRP10, PLEKHM1, TSPAN14, FAF2, PGAP1,
PRR11, STOX2, BICD1, ILRUN, MAGI1, ABI2, LMOD1, KIAA1217, GAPVD1, CROT, BNIP3, KIF19, GRIN2B, FOSL2, NDST1, MED12L, CDK13, PAN3, FYCO1, MRAS, RNF139, CAMSAP2, SLC12A6, CDK1, MORF4L1,
GJC1, ATPAF1, PLEKHA7, KLHL38, CACNA1B, FGD4, FADS3, LDB1, TFDP2, DENND6A, RETREG1, WHAMM, BICD2, SLC7A14, PEX5L, PPP1R11, POU4F1, PCSK5, MTMR12, ACVR2B, KCNJ14, SCN9A, NRN1, PRKAA2, MAPK1IP1L,
SLFN12, SNAP23, MCMBP, HSBP1, MRTFB, TRIM44, STN1, PLCG1, OGT, EI24, CHST10, THBS2, SOX6, RAB11FIP5, SEPTIN11, LMTK2, CNIH4, SCUBE3, XIAP, GPRC5A, EFNA5, NDRG1, ASTN1, FAM110B, STMN2,
DLEU1, KIF5A, REPS2, MBNL2, DCAF10, BOD1L1, ZNF398, DEPTOR, CXADR, MAGEL2, NAMPT, BPNT2, IDS, ZNF609, PCDH10, LUZP1, RAB10, EIF2S1, TOX, SRSF6, ARHGDIA, ZNF189, FNDC3B, AZIN1, FOXP1,
PIAS1, GPRC5C, IGSF6, SEMA5A, SYNGR2, CBX5, ZBTB20, CADM1, N4BP1, IGF1R, LDB3, WDR47, SIK2, SCN2A, GPRC5B, PGRMC2, RDX, CNNM2, NSG1, NKAPL, IKZF3, MLLT1, ZNF532, TENM4, CREG2,
PARD3B, ACVR2A, FYTTD1, ETNK2, KLF13, ARPC5L, DYRK2, CC2D2B, ESRRG, PCNX1, TNIK, TNKS2, PAQR5, SH3RF2, IGSF3, PKN2, GPM6B, DHX36, CGGBP1, GCC1, DMXL1, FRMD4A, MINDY3, SLIT3, ARHGAP24,
ZC2HC1C, RHOJ, CERS2, ADGRL3, PAK3, SLC35B4, TOX3, NUFIP2, STAM2, PTGR3, SOS1, PITPNM3, MACIR, ANXA11, SPATA13, HSPA13, TRAM2, SLF2, HIF1AN, MCTP2, GRID1, ASH1L, MAF, TUBD1, SS18,
UBE2W, RNF208, FAM117B, PHF13, TCF4, ZBTB40, CYLD, AS3MT, GPR6, AHCYL1, NUMB, USP6, ADAT2, MAPRE1, C1GALT1, CELSR1, SLC8A1, POLR3G, ADAM19, ARL4C, JADE2, MYO5B, SC5D, MAST3, RSU1,
ARCN1, UBE2K, C8orf44-SGK3, ARHGAP29, FGF14, MYO1D, ZCCHC14, SPPL2A, LIMS1, KLHL18, MTDH, EEF1E1, PLPBP, ETF1, ZNF322, RSF1, SGK3, DOK4, ZC3H12C, PIK3R1, SBDS, UNC5D, LDLRAP1, CACNA2D1, BCL2,
CLASP2, TRIO, VSIG10, BRWD1, FAM43A, TIAM1, CHMP1B, LSM14A, TFAP2B, CELSR2, LHX3, CSRNP3, CEP170, ARPP19, RIMS3, ARID2, ADAM22, ATP9A, ELAPOR2, PYGO2, SNX16, BMP2K, SRPK2, TEAD1, MTF1,
SLC33A1, SEZ6L2, CASTOR2, RIMKLA, CCDC144A, CEP41, RAD51, TLN1, DNAL1, NACC1, RP1-170O19.20, TNPO1, TCF19, ELAVL4, VGLL3, PLEKHA8, FBXO41, MACO1, LCOR, TP73, GAN, FEM1C, ZC3H6, RTL6, SP3,
HYCC2, EBF1, SAR1B, NIPA1, POU2F2, NT5DC3, PAN2, KCTD7, USP15, TMEM115, TAF4, PDE7B, UBE2L3, CDC73, CSNK1D, DYNC1LI2, ATF7IP, PLOD2, COG3, IPO9, S1PR2, SLC30A9, DAB2IP, SLC10A7, PRR3,
IRF6, KCNC3, SPECC1, PDXDC1, TRIM66, SMAD1, RAVER2, ARFGEF3, METTL8, CELF1, CAMKK2, ARHGAP19-SLIT1, SESN3, PRC1, NR4A3, MTCH2, KIF26A, EP300, CEP85L, HS3ST1, PPP1R13L, FBXO33, CREB1, ARSJ, TNS1,
SOCS7, TOX2, ARHGEF12, AP5M1, POU2F3, ACER2, SLC35C1, PHF12, ADGRL1, KIAA0087, FBXO32, HCN4, CACNA1G, GCNT4, S100PBP, ATXN1L, EPB41L4B, PDGFRA, RAB3C, ATP8A1, DUSP22, CDC37, TRMT1L, MAP1B, OGFRL1,
BDH1, SIK1, CNN3, SDC2, SLC35E2B, CLCN5, NUP37, DMRT3, NUP50, DSCAM, ELL2, CTDSP2, FUT9, RAB21, RPH3A, TTBK2, CCND2, ABAT, ZBTB37, PPP1R12A, INTU, PTCHD1, ZBTB7A, NFIC, DCX,
ANTXR2, AGO3, SCRT1, SPRING1, AGMAT, PP13439, SLC39A13, SLC30A7, TPRG1, EML5, RHOBTB1, BNC2, ZNF280B, CCNY, PLCE1, NIPBL, FBXL4, ACVR1, RBM20, PLXDC2, PCLO, RER1, DRGX, PACS2, CALCR,
CCDC50, ERBB4, PDE4D, NDNF, FAT3, CBLN4, RAP1GAP2, ZSCAN25
